GO term: inositol oxygenase activity
Species: Candida tropicalis MYA-3404
Database: Gene Ontology annotations
Description: Catalysis of the reaction: myo-inositol + O2 = D-glucuronate + H2O + H+.
Identifier: GO:0050113
Synonyms: myo-inositol oxygenase activity
Parent terms: is a monooxygenase activity; is a oxidoreductase activity, acting on single donors with incorporation of molecular oxygen
Aspect: molecular function
Evidence codes: IEA electronic annotation

Genes annotated directly (1):
- CTRG_05457 (uncharacterized protein): enables, IEA
